# centrosome cycle

Organism: Mus musculus
Source: Gene Ontology annotations
Aspect: biological process
Evidence codes: IBA biological aspect of ancestor; IDA direct assay; IEA electronic annotation; IGI genetic interaction; IMP mutant phenotype; ISO sequence orthology; ISS sequence or structural similarity

The cell cycle process in which centrosome duplication and separation takes place. The centrosome cycle can operate with a considerable degree of independence from other processes of the cell cycle.

Genes annotated directly (26):
- Brca1 (breast cancer 1, early onset): acts upstream of or within, IGI with Gadd45a (occurs in fibroblast) PMID:15123655
- Haus2 (HAUS augmin-like complex, subunit 2): involved in, IEA; ISS; IBA; ISO
- Aurka (aurora kinase A): acts upstream of or within, IGI with Ndel1 (occurs in fibroblast) PMID:17060449
- Haus1 (HAUS augmin-like complex, subunit 1): involved in, ISS; IBA; IEA; ISO
- Dnm2 (dynamin 2): involved in, ISS; ISO
- Fes (Fes proto-oncogene, tyrosine kinase): acts upstream of or within, IMP PMID:14551201
- Trim69 (tripartite motif-containing 69): acts upstream of or within, ISO
- Sdccag8 (serologically defined colon cancer antigen 8): involved in, IEA
- Pard6a (par-6 family cell polarity regulator alpha): involved in, ISS; IBA; ISO
- Tuba1a (tubulin, alpha 1A): involved in, IMP PMID:28687665
- Crocc (ciliary rootlet coiled-coil, rootletin): involved in, ISS; IBA; IEA; ISO
- Cep120 (centrosomal protein 120): involved in, IMP PMID:25251415; IBA
- Hepacam2 (HEPACAM family member 2): involved in, ISS; IBA; IEA; ISO
- Haus6 (HAUS augmin-like complex, subunit 6): involved in, ISO
- Bnip2 (BCL2/adenovirus E1B interacting protein 2): acts upstream of or within, IMP (occurs in blastoderm cell) PMID:19117032
- Ccdc42 (coiled-coil domain containing 42): acts upstream of or within, IMP (occurs in spermatid) PMID:26945718
- Haus4 (HAUS augmin-like complex, subunit 4): involved in, IEA; ISS; IBA; ISO
- Fbxo30 (F-box protein 30): acts upstream of or within, IMP (occurs in epithelial cell) PMID:27117404
- Golga2 (golgin A2): involved in, ISS; ISO
- Gadd45a (growth arrest and DNA-damage-inducible 45 alpha): acts upstream of or within, IGI with Brca1 (occurs in fibroblast) PMID:15123655
- Ckap5 (cytoskeleton associated protein 5): acts upstream of or within, ISO | involved in, ISO
- Haus5 (HAUS augmin-like complex, subunit 5): involved in, IEA; ISS; IBA; ISO
- Uxt (ubiquitously expressed prefoldin like chaperone): involved in, IEA; ISO; ISS PMID:10087202
- Ssx2ip (SSX family member 2 interacting protein): involved in, ISS; ISO
- Uvrag (UV radiation resistance associated gene): involved in, IMP PMID:22542840; IEA; ISO
- Haus8 (4HAUS augmin-like complex, subunit 8): involved in, ISS; IBA; ISO

Genes annotated directly: involved in, IEA; ISO (4):
- Chd3 (chromodomain helicase DNA binding protein 3)
- Slc16a1 (solute carrier family 16 (monocarboxylic acid transporters), member 1)
- Pcm1 (pericentriolar material 1)
- Nup62 (nucleoporin 62)

Genes annotated directly: involved in, ISS; IEA; ISO (12):
- Haus7 (HAUS augmin-like complex, subunit 7)
- Haus3 (HAUS augmin-like complex, subunit 3)
- Plk1 (polo like kinase 1)
- Pclaf (PCNA clamp associated factor)
- Xrcc2 (X-ray repair complementing 2)
- Npm1 (nucleophosmin 1)
- Ppp1r12a (protein phosphatase 1, regulatory subunit 12A)
- Cep68 (centrosomal protein 68)
- Bbs4 (Bardet-Biedl syndrome 4)
- Cdk5rap2 (CDK5 regulatory subunit associated protein 2)
- Arl2 (ADP-ribosylation factor-like 2)
- Cep44 (centrosomal protein 44)

Genes annotated directly: involved in, IBA (6):
BC034090 Pard6b Cep192 Pde4dip Nek2 Pard6g

Shown not to apply (1):
- Cc2d1a (coiled-coil and C2 domain containing 1A): acts upstream of or within, IDA PMID:26720614

Further genes annotated to more specific terms (45):
Sgo1, Poc5, Usp33, Itgb1bp2, Cntln, Stil, Ccdc57, Cpap, Chordc1, Cep135, Cep63, Poc1b, Plk4, Kif11, Cetn4, Rock2, Wdr62, Cep72, Brsk1, Sass6, Kif15, Kif3a, Deup1, Ccp110, C2cd3,
Dctn1, Cetn2, Cntrob, Cep295, Cep152, Arhgef10, Rttn, Wdr90, Ndc80, Cep85, Cetn1, Ndel1, Cep250, Cdk2, Stk3, Brca2, Sac3d1, Nde1, 4933427D14Rik, Ctnnb1

Identifier: GO:0007098
Synonyms: centrosome organisation; centrosome organization
Parent terms: is a cell cycle process; is a microtubule organizing center organization
Child terms with annotated genes: centriole-centriole cohesion (10); regulation of centriole-centriole cohesion (3); centrosome duplication (40); centrosome separation (11)
